Organism: Dictyostelium discoideum
Source: Gene Ontology annotations
Aspect: biological process
Evidence codes: IBA biological aspect of ancestor; IDA direct assay; IEA electronic annotation; IMP mutant phenotype

Genes annotated directly (13):
- canA (CaM-dependent protein phosphatase, catalytic subunit): acts upstream of or within, IMP PMID:23686520
- cupA (calcium up-regulated protein): involved in, IDA PMID:14871937; IBA; IEA
- cupB (calcium up-regulated protein): involved in, IDA PMID:14871937; IBA; IEA
- cupF (calcium up-regulated protein): involved in, IDA PMID:14871937; IBA; IEA
- cupG (calcium up-regulated protein): involved in, IDA PMID:14871937; IBA; IEA
- cupC (calcium up-regulated protein): involved in, IDA PMID:14871937; IBA; IEA
- dstC (signal transducer and activator of transcription family protein): acts upstream of or within, IMP (has input magnesium dichloride; has input sodium chloride; has input potassium chloride; has input lithium chloride; part of sorocarp development) PMID:22944283
- cnbA (CaM-dependent protein phosphatase, regulatory subunit): acts upstream of or within, IMP PMID:23686520
- cupI (cup family protein): involved in, IBA; IEA
- cupJ (cup family protein): involved in, IBA
- DDB_G0289309 (hypothetical protein): involved in, IBA
- cupH (cup family protein): involved in, IBA; IEA
- cupD (calcium up-regulated protein): involved in, IDA PMID:14871937; IBA; IEA

GO term: response to cation stress
Any process that results in a change in state or activity of a cell or an organism (in terms of movement, secretion, enzyme production, gene expression, etc.) as a result of cation stress, an increase or decrease in the concentration of positively charged ions in the environment.
Identifier: GO:0043157
Parent terms: is a response to salt stress
